cerebellar granule cell precursor proliferation
Sus scrofa, Gene Ontology annotations

The multiplication or reproduction of neuroblasts that will give rise to granule cells. A granule cell is a glutamatergic interneuron found in the cerebellar cortex.

Identifier: GO:0021930
Parent terms: is a cell proliferation in external granule layer
Aspect: biological process
Evidence codes: IEA electronic annotation

Genes annotated directly (2):
- SHH (sonic hedgehog signaling molecule): involved in, IEA
- ATF5 (activating transcription factor 5): involved in, IEA
